Organism: Mus musculus
Source: Gene Ontology annotations
Aspect: molecular function
Evidence codes: IBA biological aspect of ancestor; IDA direct assay; IEA electronic annotation; ISO sequence orthology

Genes annotated directly (1):
- Aplnr: enables, IDA PMID:22810587; IBA; IEA; ISO

GO term: apelin receptor activity
Combining with the peptide apelin to initiate a change in cell activity.
Identifier: GO:0060182
Parent terms: is a G protein-coupled peptide receptor activity
